MP_ABNORMAL_GRANULOSA_CELL_PROLIFERATION
Mus musculus, MSigDB 2026.2.Mm, Mammalian Phenotype Ontology

anomaly in the ability of a granulosa cell population to undergo expansion by cell division

Exact source: MP:0031017

Members (11):
- Atr (ataxia telangiectasia and Rad3 related)
- Bmi1 (Bmi1 proto-oncogene, polycomb ring finger)
- Cpeb3 (cytoplasmic polyadenylation element binding protein 3)
- Crybb2 (crystallin, beta B2)
- Fhl2 (four and a half LIM domains 2)
- Foxl2 (forkhead box L2)
- Gclm (glutamate-cysteine ligase, modifier subunit)
- Gja1 (gap junction protein, alpha 1)
- Irs2 (insulin receptor substrate 2)
- Ntrk2 (neurotrophic tyrosine kinase, receptor, type 2)
- Taf4b (TATA-box binding protein associated factor 4b)
